Organism: Homo sapiens
Source: GenCC gene-disease validity submissions

Genes (1):
- SLC25A4 (solute carrier family 25 member 4): moderate (autosomal dominant, Ambry Genetics); strong (autosomal dominant, Labcorp Genetics (formerly Invitae)) PMID:27693233 PMID:30046662; strong (autosomal dominant, G2P) PMID:27693233 PMID:30046662

Disease: mitochondrial DNA depletion syndrome 12A (cardiomyopathic type), autosomal dominant
Identifier: MONDO:0014959
